Organism: Candidozyma auris
Source: Gene Ontology annotations
Aspect: cellular component
Evidence codes: IEA electronic annotation

Genes annotated directly: located in, IEA (4):
GLC7 B9J08_000309 B9J08_005042 B9J08_004426

GO term: CENP-A containing chromatin
The specialized chromatin located in the centromeric core region or the entire centromeric region in organisms with point centromeres, which is enriched for CENP-A-containing nucleosomes. This chromatin forms a 3-dimensional structure which provides a platform for kinetochore assembly and microtubule attachment.
Identifier: GO:0061638
Synonyms: centromeric core region chromatin; chromatin containing CENP-A
Parent terms: is a chromatin; part of chromosome, centromeric core domain
